PSME4
Homo sapiens, miEAA, miRTarBase mature

microRNAs (17):
- hsa-miR-20b-3p
- hsa-miR-4326
- hsa-miR-7856-5p
- hsa-miR-375-3p
- hsa-miR-142-3p
- hsa-let-7e-5p
- hsa-miR-1183
- hsa-miR-98-5p
- hsa-miR-6073
- hsa-miR-218-5p
- hsa-miR-16-5p
- hsa-miR-651-3p
- hsa-miR-4255
- hsa-miR-1303
- hsa-miR-155-5p
- hsa-miR-30a-5p
- hsa-miR-4477b
